Relations of Saccharomyces cerevisiae TAF2 in curated interaction databases, through Pathway Commons

TAF2 interacts with CCR4 (BioGRID) [PMID 29158339]; MED4 (IntAct) [PMID 16429126]; SSU72 (BioGRID) [PMID 12052880]; TAF1 (IntAct/BioGRID) [PMID 8083216, 10788514, 11585915, 11805826, 12052880, 12138208 and 5 more]; TAF10 (IntAct/BioGRID) [PMID 8662725, 10788514, 11533254, 12052880, 12138208, 16429126]; TAF11 (IntAct/BioGRID) [PMID 9083082, 10788514, 11805826, 12052880, 12138208, 15060133 and 1 more]; TAF12 (IntAct/BioGRID) [PMID 10788514, 12052880, 12138208, 16429126, 21734642]; TAF13 (IntAct/BioGRID) [PMID 10788514, 12052880, 12138208, 15448131]; TAF3 (IntAct/BioGRID) [PMID 10788514, 12052880, 12138208, 16429126]; TAF4 (IntAct/BioGRID) [PMID 7667272, 10788514, 12052880, 12138208, 12582245, 16429126 and 1 more]; TAF5 (IntAct/BioGRID) [PMID 8083216, 10788514, 11585915, 11805826, 12052880, 12138208 and 2 more]; TAF6 (IntAct/BioGRID) [PMID 10788514, 11805826, 12052880, 12138208, 12582245, 14718168 and 2 more]; TAF7 (IntAct/BioGRID) [PMID 10788514, 12052880, 12138208, 16429126, 27587401]; TAF8 (IntAct/BioGRID) [PMID 10788514, 11805826, 12052880, 12138208, 16429126, 16554755 and 1 more]; TAF9 (IntAct/BioGRID) [PMID 10788514, 12052880, 12138208, 16429126, 21734642, 27587401].
TAF2 is in a complex with TAF1 (IntAct) [PMID 12093743, 14681455]; TAF10 (IntAct) [PMID 12093743, 14681455]; TAF11 (IntAct) [PMID 12093743, 14681455]; TAF12 (IntAct) [PMID 12093743, 14681455]; TAF13 (IntAct) [PMID 12093743, 14681455]; TAF3 (IntAct) [PMID 12093743, 14681455]; TAF4 (IntAct) [PMID 12093743, 14681455]; TAF5 (IntAct) [PMID 12093743, 14681455]; TAF6 (IntAct) [PMID 12093743, 14681455]; TAF7 (IntAct) [PMID 12093743, 14681455]; TAF8 (IntAct) [PMID 12093743, 14681455]; TAF9 (IntAct) [PMID 12093743, 14681455].